GO term: histone H2AQ104 methyltransferase activity
Species: Xenopus tropicalis
Database: Gene Ontology annotations
Description: Catalysis of the reaction: L-glutamine(104)-[histone H2A] + S-adenosyl-L-methionine = N(5)-methyl-L-glutamine(104)-[histone H2A] + S-adenosyl-L-homocysteine + H+. Note that this corresponds to Q105 in yeast.
Identifier: GO:1990259
Synonyms: histone glutamine methylase activity; histone glutamine methyltransferase activity; histone-glutamine methyltransferase activity; histone-glutamine N-methyltransferase activity
Parent terms: is a protein-glutamine N-methyltransferase activity; is a histone H2A methyltransferase activity
Aspect: molecular function
Evidence codes: IBA biological aspect of ancestor

Genes annotated directly (1):
- fbl (fibrillarin): enables, IBA
